Organism: Homo sapiens
Source: DisGeNET, all sources
Class: Sign or Symptom

Score below 0.1, mostly text-mined (8):
NGF, SERPINF1, GDNF, MUC5AC, PAX6, TAC1, TRPV1, TNFRSF14

Disease: Corneal Sensitivity
UMLS: C1707516
